GO term: parathyroid hormone secretion
Species: Mus musculus
Database: Gene Ontology annotations
Description: The regulated release of parathyroid hormone into the circulatory system.
Identifier: GO:0035898
Synonyms: parathormone secretion; parathyrin secretion; PTH secretion
Parent terms: is a hormone secretion
Aspect: biological process
Evidence codes: IMP mutant phenotype

Genes annotated directly (2):
- Gata3 (GATA binding protein 3): acts upstream of or within, IMP PMID:20484821
- Trpv6 (transient receptor potential cation channel, subfamily V, member 6): acts upstream of or within, IMP PMID:17129178
